Organism: Homo sapiens
Source: DSigDB
Evidence: PubChem bioassay activity

Targets (2):
- TDP1 (tyrosyl-DNA phosphodiesterase 1): Potency 16.7889 uM
- USP1 (ubiquitin specific peptidase 1): Potency 79.4328 uM

Compound: Perfluorodecalin
